Phenotype: chondrocranium cartilage
Species: Danio rerio
Database: ZFIN single-gene phenotypes, by affected structure or process
Description: Cartilage that is part of the chondrocranium.
Identifier: ZFA:0001461
Synonyms: neurocranium cartilage
Parent terms: is a cranial cartilage; part of chondrocranium
Child terms with annotated genes: neurocranial trabecula (82); ethmoid cartilage (137); parachordal cartilage (20); basal plate cartilage (3); auditory capsule (7); epiphyseal bar (1); occipital arch cartilage (2); trabecula cranii (37); trabecula communis (10); lateral basicapsular commissure (1)
Aspect: zebrafish anatomy

Genes whose perturbation gives this phenotype (20):
- alx1 (ALX homeobox 1): (chondrocyte cuboid) alx1<uw2016/uw2016> (NHGRI-1) ZDB-PUB-201002-21; (morphology) alx1<uw2016/uw2016> (NHGRI-1) ZDB-PUB-201002-21
- cpsf4 (cleavage and polyadenylation specific factor 4): (decreased size) cpsf4<hi1Tg/hi1Tg> ZDB-PUB-961219-19
- cyp26b1 (cytochrome P450 family 26 subfamily B member 1): (malformed) cyp26b1<ti230g/ti230g> ZDB-PUB-081022-35
- ddrgk1 (DDRGK domain containing 1): (absent) WT + MO1-ddrgk1 ZDB-PUB-170307-5
- edaradd (EDAR associated via death domain): (decreased size) AB/TU + MO1-edaradd ZDB-PUB-150703-13; (decreased size) AB/TU + MO2-edaradd ZDB-PUB-150703-13
- esrra (estrogen related receptor alpha): (decreased size) WT + MO3-esrra + MO4-esrra ZDB-PUB-151216-21
- fgfrl1a (fibroblast growth factor receptor like 1a): (decreased size) WT + MO1-fgfrl1a ZDB-PUB-061020-7
- fgfrl1b (fibroblast growth factor receptor like 1b): (hypoplastic) WT + MO2-fgfrl1b ZDB-PUB-061020-7
- gpatch3 (G-patch domain containing 3): (hypoplastic) TU + MO1-gpatch3 ZDB-PUB-170412-5
- matn1 (matrilin 1): (cartilage element immature) WT + MO3-matn1 ZDB-PUB-140123-12
- mecom (MDS1 and EVI1 complex locus): (cartilage morphogenesis decreased process quality) mecom<co1005/co1005> ZDB-PUB-220225-2; (hypoplastic) mecom<co1005/co1005> ZDB-PUB-220225-2
- msx1a (muscle segment homeobox 1a): (malformed) WT + MO2-msx1a ZDB-PUB-120514-16
- pdgfra (platelet-derived growth factor receptor, alpha polypeptide): (neural crest cell migration decreased occurrence) pdgfra<b1059/b1059>; y1Tg ZDB-PUB-160315-9
- prdm16 (PR domain containing 16): (hypoplastic) prdm16<co1006/co1006> ZDB-PUB-220225-2; (cartilage morphogenesis decreased process quality) prdm16<co1006/co1006> ZDB-PUB-220225-2
- rbm24a (RNA binding motif protein 24a): (aplastic) WT + MO1-rbm24a ZDB-PUB-140830-3
- rbm24b (RNA binding motif protein 24b): (hypoplastic) WT + MO1-rbm24b ZDB-PUB-140830-3
- rbms3 (RNA binding motif, single stranded interacting protein): (malformed) ba4Tg + MO1-rbms3 + MO4-tp53 ZDB-PUB-121102-28; (malformed) AB + MO1-rbms3 ZDB-PUB-121102-28; (malformed) ba4Tg + MO1-rbms3 ZDB-PUB-121102-28
- sparc (secreted protein, acidic, cysteine-rich (osteonectin)): (decreased size) AB + MO3-sparc ZDB-PUB-080429-7; (decreased size) AB + MO2-sparc ZDB-PUB-080429-7
- uxs1 (UDP-glucuronate decarboxylase 1): (aplastic) uxs1<w60/w60> ZDB-PUB-100317-28
- vgll4l (vestigial like 4 like): (absent) WT + MO2-vgll4l ZDB-PUB-130416-20; (absent) WT + MO1-vgll4l ZDB-PUB-130416-20

Further genes annotated to more specific terms (151):
vgll2a, tbx1, taf1, fgf10a, pdgfaa, fgfr2, fzd6, smad5, mmp14b, unm_tq235b, pkdccb, prdm5, zfhx4, phf8, foxe1, dzip1, tgfb2, gata3, pknox1.1, foxi1, tinagl1, mir27a, ostn, tshz2, nolc1,
polr1d, arl6ip1, faf1, adamts2a, taf5, polr1a, esr1, tcf7l1a, tfap2a, nansa, smchd1, thi, colec11, skib, fgf20b, cops6, med14, mynn, chsy1, tasp1, rnf2, wnt5b, tnfaip3, wnt9b, usp39,
crispld2, foxh1, gnptab, usp15, usp48, s1pr2, pappa2, col11a2, fosab, dlx1a, ham, foxd3, specc1lb, ocrl, elf3, sox9a, boc, lyo, nkx3-2, enpp1, loxl3b, ttc8, ids, uchl3, ndnf,
pitx2, bil, ift80, wnt3a, sp7, gpc4, nomo, spns2, hdac4, macc1, rerea, frzb, chn, adarb1a, mir140, kdm6a, bap1, ahr2, usp25, pcdh19, fzd7a, gad1b, cnbpa, prdm1a, ipo8,
wnt9a, rptor, cyld, eif3f, usp44, usp24, kat2b, esf1, dvl2, atg7, lit, zic2a, nucleolin, itpr1b, cyld2, sema3e, eftud2, unm_tx224, ccn2a, usp5, fgf8a, rax, gria2a, alx3, kmt2d,
disc1, dlx2a, sox9b, capzb, gli2a, hmgcrb, gli1, pold1, josd1, dul, lrp13b, kat2a, vcpip1, disp1, leo1, cygb1, nr3c1, dmrt2b, ser, noc, usp18, pax9, polr1c, usp20, nsd2,
gdf11
